# regulation of establishment of cell polarity (GO:2000114)

Organism: Homo sapiens
Source: miEAA, GO Annotations indirect mature

microRNAs (298):
hsa-miR-548aj-5p, hsa-miR-340-5p, hsa-miR-519d-5p, hsa-miR-4753-5p, hsa-miR-186-5p, hsa-miR-6749-3p, hsa-miR-192-5p, hsa-miR-26b-5p, hsa-miR-873-5p, hsa-miR-6838-5p, hsa-miR-4728-5p, hsa-miR-5093, hsa-miR-19b-3p, hsa-miR-4496, hsa-miR-6727-3p, hsa-miR-6769a-5p, hsa-miR-1260a, hsa-miR-6756-5p, hsa-miR-510-3p, hsa-miR-3192-5p, hsa-miR-424-5p, hsa-miR-548x-5p, hsa-miR-300, hsa-miR-877-5p, hsa-miR-3688-3p,
hsa-miR-1237-3p, hsa-miR-6779-5p, hsa-miR-6849-3p, hsa-miR-4436b-3p, hsa-miR-1253, hsa-miR-769-5p, hsa-miR-30c-2-3p, hsa-miR-4789-5p, hsa-miR-744-5p, hsa-miR-1273h-5p, hsa-miR-580-3p, hsa-miR-3654, hsa-miR-4261, hsa-miR-148b-3p, hsa-miR-1260b, hsa-miR-2861, hsa-miR-6879-5p, hsa-miR-544a, hsa-miR-3689c, hsa-miR-940, hsa-miR-3689a-3p, hsa-miR-506-3p, hsa-miR-6785-5p, hsa-miR-1180-3p, hsa-miR-373-5p,
hsa-miR-188-5p, hsa-miR-625-3p, hsa-miR-5011-5p, hsa-miR-339-5p, hsa-miR-30a-5p, hsa-miR-126-3p, hsa-miR-1915-5p, hsa-miR-526b-5p, hsa-miR-371b-5p, hsa-miR-500b-5p, hsa-miR-761, hsa-miR-374a-5p, hsa-miR-6745, hsa-miR-214-3p, hsa-miR-877-3p, hsa-miR-514a-5p, hsa-miR-1277-5p, hsa-miR-4632-5p, hsa-miR-378f, hsa-miR-3677-5p, hsa-miR-30d-5p, hsa-miR-1224-3p, hsa-miR-125a-3p, hsa-miR-6893-5p, hsa-miR-3613-3p,
hsa-miR-517c-3p, hsa-miR-574-5p, hsa-miR-411-3p, hsa-miR-5189-5p, hsa-miR-19a-3p, hsa-miR-15b-5p, hsa-miR-190a-3p, hsa-miR-612, hsa-miR-144-5p, hsa-miR-7851-3p, hsa-miR-422a, hsa-miR-1226-3p, hsa-miR-4524b-5p, hsa-miR-183-5p, hsa-miR-6748-5p, hsa-miR-378b, hsa-miR-203a-3p, hsa-miR-132-3p, hsa-miR-215-5p, hsa-miR-4486, hsa-miR-1-3p, hsa-miR-25-5p, hsa-miR-3681-3p, hsa-miR-335-5p, hsa-miR-6883-5p,
hsa-miR-29b-3p, hsa-miR-4455, hsa-miR-3187-5p, hsa-miR-6734-3p, hsa-miR-4674, hsa-miR-380-3p, hsa-miR-374b-3p, hsa-miR-4638-3p, hsa-miR-6740-3p, hsa-miR-4692, hsa-miR-548g-5p, hsa-miR-30b-5p, hsa-miR-548ah-5p, hsa-miR-374b-5p, hsa-miR-6735-5p, hsa-miR-503-5p, hsa-miR-149-3p, hsa-miR-6721-5p, hsa-miR-6877-3p, hsa-miR-16-5p, hsa-miR-3622a-3p, hsa-miR-3116, hsa-miR-508-5p, hsa-miR-6765-3p, hsa-miR-532-3p,
hsa-miR-2392, hsa-miR-584-3p, hsa-miR-6132, hsa-miR-4514, hsa-miR-200b-3p, hsa-miR-101-3p, hsa-miR-6799-5p, hsa-miR-4763-3p, hsa-miR-324-3p, hsa-miR-23b-3p, hsa-miR-378e, hsa-miR-922, hsa-miR-181c-5p, hsa-miR-6134, hsa-miR-181d-5p, hsa-miR-646, hsa-miR-519e-5p, hsa-miR-6507-5p, hsa-miR-30b-3p, hsa-miR-590-3p, hsa-miR-759, hsa-miR-424-3p, hsa-miR-2276-3p, hsa-miR-518b, hsa-miR-148a-3p,
hsa-miR-6757-5p, hsa-miR-5692c, hsa-miR-3918, hsa-miR-4764-5p, hsa-miR-379-3p, hsa-miR-3619-5p, hsa-miR-362-5p, hsa-miR-378a-3p, hsa-miR-4772-3p, hsa-miR-195-5p, hsa-miR-181b-5p, hsa-miR-6720-5p, hsa-miR-3692-3p, hsa-miR-1278, hsa-miR-4736, hsa-miR-6801-5p, hsa-miR-30e-5p, hsa-miR-5007-3p, hsa-miR-4483, hsa-miR-377-5p, hsa-miR-3609, hsa-miR-7703, hsa-miR-3622b-5p, hsa-miR-6819-3p, hsa-miR-378g,
hsa-miR-518f-3p, hsa-miR-3667-3p, hsa-miR-6770-5p, hsa-miR-4662a-5p, hsa-miR-378i, hsa-miR-3622b-3p, hsa-miR-454-5p, hsa-miR-6860, hsa-miR-575, hsa-miR-4793-3p, hsa-miR-490-3p, hsa-miR-326, hsa-miR-27b-5p, hsa-miR-128-3p, hsa-miR-3690, hsa-miR-196b-5p, hsa-miR-124-3p, hsa-miR-100-5p, hsa-miR-1207-5p, hsa-miR-4495, hsa-miR-1228-3p, hsa-miR-548f-5p, hsa-miR-125b-5p, hsa-miR-875-3p, hsa-miR-135a-5p,
hsa-miR-4437, hsa-miR-378d, hsa-miR-548c-3p, hsa-miR-6808-5p, hsa-miR-106b-5p, hsa-miR-28-5p, hsa-miR-371a-5p, hsa-miR-216a-3p, hsa-miR-208b-5p, hsa-miR-4676-5p, hsa-miR-10b-5p, hsa-miR-21-5p, hsa-miR-515-5p, hsa-miR-4708-3p, hsa-miR-517a-3p, hsa-miR-4761-5p, hsa-miR-211-5p, hsa-miR-4328, hsa-miR-3689b-3p, hsa-miR-10a-5p, hsa-miR-5586-3p, hsa-miR-3978, hsa-miR-513a-5p, hsa-miR-4512, hsa-miR-27a-3p,
hsa-miR-324-5p, hsa-miR-6086, hsa-miR-15a-5p, hsa-miR-6778-3p, hsa-miR-548aw, hsa-miR-1293, hsa-miR-544b, hsa-miR-658, hsa-miR-181a-5p, hsa-miR-138-5p, hsa-miR-372-5p, hsa-miR-651-3p, hsa-miR-142-3p, hsa-miR-6883-3p, hsa-miR-6512-3p, hsa-miR-7162-3p, hsa-miR-369-3p, hsa-miR-1265, hsa-miR-5692b, hsa-miR-4668-3p, hsa-miR-6769b-5p, hsa-miR-6768-3p, hsa-miR-1468-3p, hsa-miR-584-5p, hsa-miR-6780a-5p,
hsa-miR-378h, hsa-miR-200c-3p, hsa-miR-27b-3p, hsa-miR-1285-3p, hsa-miR-4297, hsa-miR-30c-5p, hsa-miR-494-3p, hsa-miR-6510-5p, hsa-miR-378c, hsa-miR-8062, hsa-miR-4797-5p, hsa-miR-146a-5p, hsa-miR-7106-5p, hsa-miR-642b-5p, hsa-miR-3665, hsa-miR-4722-3p, hsa-miR-616-5p, hsa-miR-6766-5p, hsa-miR-505-3p, hsa-miR-139-5p, hsa-miR-5581-5p, hsa-miR-6836-5p, hsa-miR-4314, hsa-miR-330-5p, hsa-miR-4524a-5p,
hsa-miR-145-5p, hsa-miR-122-3p, hsa-miR-497-5p, hsa-miR-4786-5p, hsa-miR-6867-5p, hsa-miR-3664-5p, hsa-let-7b-5p, hsa-miR-363-5p, hsa-miR-7843-5p, hsa-miR-4291, hsa-miR-511-5p, hsa-miR-500a-5p, hsa-miR-208a-5p, hsa-miR-5695, hsa-miR-633, hsa-miR-4714-5p, hsa-miR-296-3p, hsa-miR-1243, hsa-miR-155-5p, hsa-miR-511-3p, hsa-miR-3617-3p, hsa-miR-18a-5p, hsa-miR-3165
